Organism: Schizosaccharomyces pombe
Source: Gene Ontology annotations
Aspect: molecular function
Evidence codes: IBA biological aspect of ancestor; IEA electronic annotation; ISS sequence or structural similarity

Genes annotated directly (2):
- sdh1: contributes to, IBA | enables, IEA; ISS
- sdh2: enables, IEA

GO term: succinate dehydrogenase (quinone) activity
Catalysis of the reaction: a quinone + succinate = a quinol + fumarate.
Identifier: GO:0008177
Parent terms: is a succinate dehydrogenase activity; is a oxidoreductase activity, acting on the CH-CH group of donors, quinone or related compound as acceptor
